Organism: Danio rerio
Source: Alliance of Genome Resources disease annotations
Evidence codes: IEA electronic annotation

Associated genes (1):
- twnk (twinkle mtDNA helicase): implicated via orthology, IEA based on TWNK (Hsa), Twnk (Mmu)

Disease: mitochondrial DNA depletion syndrome 7
A mitochondrial DNA depletion syndrome that is characterized by progressive ataxia, hypotonia, hyporeflexia, athetosis and sensory impairment and has material basis in autosomal recessive homozygous or compound heterozygous mutation in the C10ORF2 gene, which encodes the twinkle and twinky proteins, on chromosome 10q24.
Identifier: DOID:0080126
Synonyms: infantile onset spinocerebellar ataxia; IOSCA; mitochondrial DNA depletion syndrome 7 (hepatocerebral type); MITOCHONDRIAL HEPATOPATHY; MTDPS7; OHAHA syndrome
Parent terms: is a autosomal recessive cerebellar ataxia; is a Mitochondrial DNA Depletion Syndrome, Hepatocerebral Form, Autosomal Recessive
